TG(20:1(11Z)/22:2(13Z,16Z)/20:3n6)
Homo sapiens, Harmonizome dataset HMDB Metabolites of Enzymes

Link: http://www.hmdb.ca/metabolites/HMDB50687
Set type: metabolite
Association: protein-metabolite associations by manual literature curation
Measurement: association by literature curation

Genes (34):
- PLB1 (phospholipase B1)
- MTTP (microsomal triglyceride transfer protein)
- APOA1 (apolipoprotein A1)
- PNPLA4 (patatin like domain 4, phospholipase and triacylglycerol lipase)
- CPT1B (carnitine palmitoyltransferase 1B)
- MOGAT2 (monoacylglycerol O-acyltransferase 2)
- DGAT1 (diacylglycerol O-acyltransferase 1)
- APOE (apolipoprotein E)
- LIPE (lipase E, hormone sensitive type)
- LIPF (lipase F, gastric type)
- LIPC (lipase C, hepatic type)
- MOGAT3 (monoacylglycerol O-acyltransferase 3)
- PNPLA3 (patatin like domain 3, 1-acylglycerol-3-phosphate O-acyltransferase)
- LIPA (lipase A, lysosomal acid type)
- CEL (carboxyl ester lipase)
- CES1 (carboxylesterase 1)
- CPT1A (carnitine palmitoyltransferase 1A)
- LIPG (lipase G, endothelial type)
- PNLIPRP2 (pancreatic lipase related protein 2 (gene/pseudogene))
- DGAT2 (diacylglycerol O-acyltransferase 2)
- MGLL (monoglyceride lipase)
- APOB (apolipoprotein B)
- CETP (cholesteryl ester transfer protein)
- LPL (lipoprotein lipase)
- SLC27A1 (solute carrier family 27 member 1)
- P4HB (prolyl 4-hydroxylase subunit beta)
- CD36 (CD36 molecule (CD36 blood group))
- PNLIPRP1 (pancreatic lipase related protein 1)
- CPT2 (carnitine palmitoyltransferase 2)
- MOGAT1 (monoacylglycerol O-acyltransferase 1)
- APOA4 (apolipoprotein A4)
- APOA5 (apolipoprotein A5)
- APOC3 (apolipoprotein C3)
- PNLIP (pancreatic lipase)
